arachidonate-CoA ligase activity
Caenorhabditis elegans, Gene Ontology annotations

Catalysis of the reaction: arachidonate + ATP + CoA = AMP + arachidonoyl-CoA + diphosphate + H+.

Identifier: GO:0047676
Parent terms: is a long-chain fatty acid-CoA ligase activity
Aspect: molecular function
Evidence codes: IEA electronic annotation

Genes annotated directly: enables, IEA (4):
acs-13, acs-18, acs-3, acs-5
